# ATP-activated inward rectifier potassium channel activity

Organism: Xenopus tropicalis
Source: Gene Ontology annotations
Aspect: molecular function
Evidence codes: IEA electronic annotation

Enables the transmembrane transfer of a potassium ion by an inwardly-rectifying voltage-gated channel, where the inward rectification is due to a voltage-dependent block of the channel pore by ATP. An inwardly rectifying current-voltage relation is one where at any given driving force the inward flow of K+ ions exceeds the outward flow for the opposite driving force.

Genes annotated directly (2):
- kcnj11 (potassium inwardly rectifying channel subfamily J member 11): enables, IEA
- kcnj8 (potassium inwardly rectifying channel subfamily J member 8): enables, IEA

Identifier: GO:0015272
Parent terms: is a inward rectifier potassium channel activity
